Organism: Mus musculus
Source: miEAA, NPInter mature

microRNAs (4):
- mmu-miR-1192
- mmu-miR-1892
- mmu-miR-369-3p
- mmu-miR-495-3p

microRNA set: Zic1
